Organism: Homo sapiens
Source: MSigDB 2026.2.Hs, GO biological process

Members (70):
BDKRB1, CAMK2D, XCL1, FKBP1A, DMD, LYN, CACNA1C, PDPK1, CALML3, LACRT, APLNR, SNCA, CLIC2, P2RY6, MIR93, JPH3, TMEM38A, CXCR3, CASQ2, THY1, PTK2B, ATP1A2, SRI, JPH2, MIR1-1,
HRC, CEMIP, SLC8A1, ITGB3, CALM2, ASPH, IL13, RYR2, JPH4, F2, DIAPH1, CXCL10, PRKACA, TGFB1, F2R, FKBP1B, CASQ1, TRDN, CAPN3, GSTO1, CX3CL1, FKBP1C, NTSR1, JPH1, CXCL9,
PLCG1, SELENON, UBASH3B, AKAP6, TRPC1, CXCL11, DHRS7C, F2RL3, CD19, CALM3, DRD1, MIR133A1, CALM1, TMEM38B, GPER1, GSTM2, ANK2, NPSR1, PDE4D, KCNK16

Gene list: GOBP_REGULATION_OF_RELEASE_OF_SEQUESTERED_CALCIUM_ION_INTO_CYTOSOL
regulation of release of sequestered calcium ion into cytosol
Exact source: GO:0051279
